Organism: Rattus norvegicus
Source: Alliance of Genome Resources disease annotations
Evidence codes: IEA electronic annotation

Associated genes (1):
- Epha2 (Eph receptor A2): implicated via orthology, IEA based on EPHA2 (Hsa), Epha2 (Mmu)

Disease: cataract 6 multiple types
A cataract that has material basis in heterozygous mutation in the EPHA2 gene on chromosome 1p36.
Identifier: DOID:0110229
Synonyms: age-cortical cataract 2; age-related cortical cataract 2; age-related cortical cataract 6; ARCC2; CTPP1; CTRCT6
Parent terms: is a autosomal dominant disease; is a cataract
